Mel290
Homo sapiens, Enrichr library DepMap CRISPR GeneDependency CellLines 2023

Set type: genes whose CRISPR knockout reduces the fitness of a cancer cell line
Resource: https://depmap.org/

Genes (289):
ACD, AGAP9, ALG5, ALG6, ALG8, ALX3, AP3S1, ARID5B, ARMC5, ARPC2, ATMIN, ATP13A1, ATP5MG, ATRX, ATXN10, BARD1, BCAR1, BECN1, BET1, BOD1L1, BRAP, BRCA2, BRK1, BRWD1, BTBD3,
C17orf58, C1D, C3orf38, CACNB3, CACYBP, CCDC12, CCDC137, CD2BP2, CDC25B, CDS2, CEP131, CEP85, CHTF8, CITED2, CNN2, CNOT2, CNOT7, COG2, COG4, COIL, COXFA4, CPAMD8, CPAP, CPD, CRIPT,
CRK, CSDE1, CTAGE9, CTBP2, CTDNEP1, CUL2, CWC25, CXCL1, DAXX, DCTN1, DDX17, DDX31, DLG5, DOLPP1, DOT1L, DPM2, DPM3, DPY19L2, DUXA, EAF1, EGLN1, EIF5B, ELMO2, ESCO2, EXOC8,
EXT1, EXT2, F2R, FAAP20, FAM120A, FBLIM1, FERMT2, FGFR1, FOSL1, FRG2C, FURIN, GANAB, GLRX3, GLUL, GMNN, GOLGA8N, GOLGA8R, GON4L, GZMH, H1-4, H2BC26, H2BC3, H3-3B, HAPSTR1, HEXIM1,
HMGN1, HNRNPA1, HNRNPA1L2, IGF1R, INS, INTS15, IRS2, ITGAV, ITGB5, JMJD6, JUN, KAT2A, KAT7, KIAA1143, KIF14, KIF18B, KIF2C, KIFBP, KLHL11, KMT2A, KRABD5, KRAS, KRTAP10-9, KRTAP4-3, KRTAP5-3,
LCE1B, LDLR, LEMD2, LENG1, LENG8, LGALS9B, LRRC37A2, LSM12, LSM14A, MANF, MAPKAP1, MAPRE1, MBTD1, MCMBP, MDM2, MDM4, MEAF6, MED10, MED7, MEN1, METTL15, MGAT1, MITF, MRPL50, MSL1,
MT1HL1, MXRA7, NACA2, NAF1, NCKAP1, NDE1, NFE2L3, NME2, NONO, NPB, NRDC, NSRP1, NUP35, NUP58, NUTM2A, OGA, OR1E2, OR4C46, OR4D9, OR4K1, OST4, PABIR1, PALB2, PCNP, PDCD5,
PDCL, PDCL3, PDS5A, PFDN4, PHF12, PIGH, PIGU, PIK3R4, PKN2, PNKP, POT1, PPM1D, PPM1G, PPP1CC, PPP6R3, PRB2, PRCC, PRDM10, PRDM16, PSME1, PSME3, PSMG1, PSPC1, PTK2, PTTG1,
PUS3, RAB7A, RABL2A, RAC3, RANBP3, RBSN, REV3L, RFC1, RHOA, RIC8A, RICTOR, RNF223, RRP36, RSPH9, RSRC2, SEC62, SERF2, SETD5, SETDB1, SFTA2, SHOC2, SINHCAF, SLC25A28, SLC35B2, SLX9,
SNRNP48, SPCS1, SPTSSA, SRD5A3, SREK1, SRRM2, SSBP3, SSR2, STT3A, STT3B, SYNCRIP, TAF1D, TBL1XR1, TCERG1, TDP2, TEAD1, TEDC1, TEDC2, TGIF1, THAP5, TLN1, TM2D1, TM2D2, TM2D3, TMSB10,
TNKS, TNNT2, TOR2A, TP53BP2, TRIM61, TRIP13, TSLIG2, TSPYL5, TUBB4B, TUBD1, TUBE1, UBA6, UBB, UBE2H, UBIAD1, UBR5, UCN, UFL1, USP1, VCL, VCPIP1, VPS16, VPS45, VPS52, WAPL,
WDR26, WDR45, WWTR1, XRCC2, YAP1, YEATS2, ZBTB38, ZFP41, ZFR, ZFX, ZNF217, ZNF622, ZNF91, ZZZ3
